Organism: Candida dubliniensis CD36
Source: Gene Ontology annotations
Aspect: molecular function
Evidence codes: IEA electronic annotation

Genes annotated directly (1):
- CD36_02980: enables, IEA

GO term: lipoyl(octanoyl) transferase activity
Catalysis of the reaction: L-lysyl-[protein] + octanoyl-[ACP] = H+ + holo-[ACP] + N6-octanoyl-L-lysyl-[protein].
Identifier: GO:0033819
Synonyms: lipoate/octanoate transferase activity; lipoyl (octanoyl)-acyl carrier protein:protein transferase activity; lipoyl (octanoyl)-acyl-carrier-protein-protein N-lipoyltransferase activity; octanoyl-acyl carrier protein-protein N-octanoyltransferase activity; octanoyl-acyl-carrier-protein-protein N-octanoyltransferase activity; octanoyl-acyl-carrier-protein:protein N-octanoyltransferase activity
Parent terms: is a acyltransferase activity, transferring groups other than amino-acyl groups; is a catalytic activity, acting on a protein
